APLF
Homo sapiens, Harmonizome dataset Pathway Commons Protein-Protein Interactions

aprataxin and PNKP like factor. C2ORF13 is a component of the cellular response to chromosomal DNA single- and double-strand breaks (Iles et al., 2007 [PubMed 17353262]).[supplied by OMIM, Mar 2008] (NCBI Entrez Gene Database, 200558)

Link: http://www.ncbi.nlm.nih.gov/gene/200558
Set type: interacting protein
Association: protein-protein associations from low-throughput or high-throughput protein-protein interaction data
Measurement: association by data aggregation

Genes (85):
APC2 APP ATM C1QBP CHCHD2 CHCHD2P9 CHD1L DAP3 DBT DDX17 DDX5 FBL FBXO25 H3-4 HADHB HNRNPA0 HNRNPC HNRNPCL1 HNRNPL HNRNPR HNRNPU IGF2BP1 ILF2 IRX5 LIG3
LIG4 MBL2 MOGS MRPL1 MRPL12 MRPL13 MRPL15 MRPL16 MRPL19 MRPL2 MRPL20 MRPL23 MRPL27 MRPL3 MRPL37 MRPL38 MRPL40 MRPL43 MRPL44 MRPL48 MRPL49 MRPL53 MRPL9 MRPS14 MRPS22
MRPS27 MRPS28 MRPS31 MRPS5 MRPS7 NONO NRF1 PABPC1 PABPC3 PARP1 PARP2 PRKDC PTCD3 RALY RALYL RECQL RIBC2 RPA1 RPS11 RPS23 RPS24 RPS29 RPS3A RPS4X RPS7
RPS8 SERPINH1 SRP14 SYNCRIP TOP1 XRCC1 XRCC4 XRCC5 XRCC6 YBX1
